TSR3 (Homo sapiens): relations recorded in curated interaction databases

TSR3 interacts with ATG4A (BioGRID) [PMID 33961781]; BMT2 (IntAct/BioGRID) [PMID 28514442, 33961781]; BRD3 (BioGRID) [PMID 31753913]; CACNG5 (IntAct/BioGRID) [PMID 28514442]; CAMK2D (IntAct/BioGRID) [PMID 28514442]; CCND1 (IntAct/BioGRID) [PMID 28514442]; CFAP46 (IntAct/BioGRID) [PMID 28514442]; CRYAA (BioGRID) [PMID 24453475]; DUXAP10 (BioGRID) [PMID 33961781]; EP300 (BioGRID) [PMID 33742100]; FGL1 (IntAct/BioGRID) [PMID 26186194, 28514442, 33961781]; FOSB (BioGRID) [PMID 33961781]; FOSL2 (IntAct/BioGRID) [PMID 26186194, 28514442, 33961781]; FTL (BioGRID) [PMID 33961781]; GAS2L2 (BioGRID) [PMID 33961781]; GFOD1 (IntAct/BioGRID) [PMID 26186194, 28514442]; GOLPH3 (IntAct/BioGRID) [PMID 26186194, 28514442, 33961781]; HEATR3 (BioGRID) [PMID 35271311]; KCTD12 (BioGRID) [PMID 33961781]; LMNB2 (BioGRID) [PMID 33961781]; MAF1 (IntAct/BioGRID) [PMID 26186194, 28514442, 33961781]; MEF2A (IntAct/BioGRID) [PMID 28514442]; MPHOSPH8 (IntAct/BioGRID) [PMID 26496610]; MTMR7 (IntAct/BioGRID) [PMID 28514442, 33961781]; OSER1 (IntAct/BioGRID) [PMID 28514442, 33961781].
TSR3 interacts with P4HA2 (IntAct/BioGRID) [PMID 28514442]; PIPSL (BioGRID) [PMID 33961781]; PLEKHA4 (BioGRID) [PMID 31091453]; PRICKLE3 (IntAct/BioGRID) [PMID 28514442, 33961781]; PRKN (BioGRID) [PMID 35256949]; PSMC3 (IntAct/BioGRID) [PMID 26186194, 28514442]; RAP2A (BioGRID) [PMID 33961781]; REL (IntAct/BioGRID) [PMID 26186194, 28514442, 33961781]; RHOB (BioGRID) [PMID 33961781]; RNF181 (BioGRID) [PMID 33961781]; RNF34 (IntAct/BioGRID) [PMID 28514442, 33961781]; RNF4 (BioGRID) [PMID 33961781]; RNPS1 (BioGRID) [PMID 33961781]; RPL10 (IntAct/BioGRID) [PMID 26496610]; TOP3B (BioGRID) [PMID 33961781]; TPCN2 (IntAct/BioGRID) [PMID 28514442, 33961781]; VWCE (IntAct/BioGRID) [PMID 28514442].